EPS15 homology (EH)
Homo sapiens, Harmonizome dataset InterPro Predicted Protein Domain Annotations

Link: https://www.ebi.ac.uk/interpro/entry/IPR000261
Set type: protein domain
Association: protein-protein domain associations by sequence similarity to domain signatures
Measurement: association by computational motif search

Genes (11):
- EHD3 (EH domain containing 3)
- ITSN1 (intersectin 1)
- REPS1 (RALBP1 associated Eps domain containing 1)
- EPS15 (epidermal growth factor receptor pathway substrate 15)
- EHD2 (EH domain containing 2)
- EPS15L1 (epidermal growth factor receptor pathway substrate 15 like 1)
- ITSN2 (intersectin 2)
- SYNRG (synergin gamma)
- EHD1 (EH domain containing 1)
- EHD4 (EH domain containing 4)
- REPS2 (RALBP1 associated Eps domain containing 2)
